microRNA set: positive regulation of amyloid fibril formation (GO:1905908)
Species: Rattus norvegicus
Database: miEAA, GO Annotations indirect mature

microRNAs (1):
rno-miR-195-5p
